Organism: Schizosaccharomyces pombe
Source: PomBase single-locus phenotype annotations

Genes whose perturbation gives this phenotype (1):
- byr4 (two-component GAP Byr4): byr4+ (wild_type, Knockdown, microscopy) PMID:10799520

Further genes annotated to more specific terms (27):
dre4, nak1, csc1, wee1, mcs2, adf1, ucp3, cdc16, sid1, mpg1, cdc15, fim1, noc3, mob1, mog1, mis4, cdc7, mid1, clp1, orb6, cdt1, lsk1, shk1, bgs1, sbp1,
fkh2, arp3

Phenotype: binucleate vegetative cell
A physical cellular phenotype observed in the vegetative growth phase of the life cycle in which a cell contains two nuclei.
Identifier: FYPO:0001222
Synonyms: binucleate cells during vegetative growth; binucleate during vegetative growth
Parent terms: is a multinucleate vegetative cell
Child terms with annotated genes: binucleate multiseptate vegetative cell (9); binucleate monoseptate cell, with angled septum (2); binucleate monoseptate cell with mitotic cell cycle arrest before cell separation (9); binucleate vegetative cell with fragmented septum (1); binucleate aseptate vegetative cell (13); inviable stubby binucleate vegetative cell (1)
